# cellular response to indole-3-methanol

Organism: Sus scrofa
Source: Gene Ontology annotations
Aspect: biological process
Evidence codes: IEA electronic annotation

Any process that results in a change in state or activity of a cell (in terms of movement, secretion, enzyme production, gene expression, etc.) as a result of an indole-3-methanol stimulus.

Genes annotated directly: involved in, IEA (4):
- BRCA1 (BRCA1 DNA repair associated)
- CDH1 (cadherin 1)
- CTNNB1 (catenin beta 1)
- JUP (junction plakoglobin)

Identifier: GO:0071681
Synonyms: cellular response to indole-3-carbinol
Parent terms: is a response to indole-3-methanol; is a cellular response to alcohol; is a cellular response to nitrogen compound
